# resistance to chemicals: normal (paromomycin)

Organism: Saccharomyces cerevisiae S288C
Source: Saccharomyces Genome Database phenotype annotations

Genes whose perturbation gives this phenotype (1):
- UBC4 (E2 ubiquitin-conjugating protein UBC4): null, classical genetics PMID:16118187

Parent terms: is a resistance to chemicals: normal
